# EGFR -> AP-1/ATF2 Signaling

Organism: Homo sapiens
Source: Enrichr library Elsevier Pathway Collection
Set type: genes taking part in a curated pathway
Resource: http://www.transgene.ru/disease-pathways/

Genes (42):
- AREG (amphiregulin)
- ATF2 (activating transcription factor 2)
- BTC (betacellulin)
- CDC42 (cell division cycle 42)
- EGF (epidermal growth factor)
- EGFR (epidermal growth factor receptor)
- EREG (epiregulin)
- FOS (Fos proto-oncogene, AP-1 transcription factor subunit)
- GAB1 (GRB2 associated binding protein 1)
- GRB2 (growth factor receptor bound protein 2)
- HBEGF (heparin binding EGF like growth factor)
- ITK (IL2 inducible T cell kinase)
- ITPR1 (inositol 1,4,5-trisphosphate receptor type 1)
- JUN (Jun proto-oncogene, AP-1 transcription factor subunit)
- MAP2K1 (mitogen-activated protein kinase kinase 1)
- MAP2K2 (mitogen-activated protein kinase kinase 2)
- MAP2K3 (mitogen-activated protein kinase kinase 3)
- MAP2K4 (mitogen-activated protein kinase kinase 4)
- MAP2K6 (mitogen-activated protein kinase kinase 6)
- MAP2K7 (mitogen-activated protein kinase kinase 7)
- MAP3K1 (mitogen-activated protein kinase kinase kinase 1)
- MAPK1 (mitogen-activated protein kinase 1)
- MAPK10 (mitogen-activated protein kinase 10)
- MAPK14 (mitogen-activated protein kinase 14)
- MAPK3 (mitogen-activated protein kinase 3)
- MAPK8 (mitogen-activated protein kinase 8)
- MAPK9 (mitogen-activated protein kinase 9)
- NRG1 (neuregulin 1)
- NRG3 (neuregulin 3)
- PDPK1 (3-phosphoinositide dependent protein kinase 1)
- PLCG1 (phospholipase C gamma 1)
- PTK2B (protein tyrosine kinase 2 beta)
- RAC1 (Rac family small GTPase 1)
- RAF1 (Raf-1 proto-oncogene, serine/threonine kinase)
- RASGRF1 (Ras protein specific guanine nucleotide releasing factor 1)
- RASGRP1 (RAS guanyl releasing protein 1)
- SHC1 (SHC adaptor protein 1)
- SOS1 (SOS Ras/Rac guanine nucleotide exchange factor 1)
- SRC (SRC proto-oncogene, non-receptor tyrosine kinase)
- TGFA (transforming growth factor alpha)
- VAV1 (vav guanine nucleotide exchange factor 1)
- VAV2 (vav guanine nucleotide exchange factor 2)
